Organism: Mus musculus
Source: Alliance of Genome Resources disease annotations
Evidence codes: IEA electronic annotation; TAS traceable author statement

Associated genes (1):
- Fan1 (FANCD2/FANCI-associated nuclease 1): implicated, TAS (Fan1<tm1d(KOMP)Wtsi>) PMID:26980189; TAS (Fan1<tm1.1Jrou>) PMID:26980188; TAS (Fan1<tm1a(KOMP)Wtsi>) PMID:27026368 | implicated via orthology, IEA based on FAN1 (Hsa)

Disease: karyomegalic interstitial nephritis
An interstitial nephritis characterized by nephritis, interstitial fibrosis, and enlarged and atypical tubular epithelial cell nuclei that has material basis in homozygous or compound heterozygous mutation in the FAN1 gene on chromosome 15q13.3.
Identifier: DOID:0060911
Synonyms: FAN1-RELATED CONDITION; KIN; KMIN
Parent terms: is a autosomal recessive disease; is a interstitial nephritis
